LETROZOLE
Homo sapiens, DGIdb

Targets (17):
- ZNF613 (zinc finger protein 613): PharmGKB
- ERBB2 (erb-b2 receptor tyrosine kinase 2): CGI, CIViC
- RB1 (RB transcriptional corepressor 1): JAX-CKB
- MMP2 (matrix metallopeptidase 2): NCI
- ESR1 (estrogen receptor 1): CGI, CIViC, ClearityFoundationBiomarkers, FDA
- CYP2A6 (cytochrome P450 family 2 subfamily A member 6): PharmGKB
- CDKN2A (cyclin dependent kinase inhibitor 2A): CIViC
- KIT (KIT proto-oncogene, receptor tyrosine kinase): JAX-CKB
- PTEN (phosphatase and tensin homolog): JAX-CKB
- CYP19A1 (cytochrome P450 family 19 subfamily A member 1): inhibitor; ChEMBL, DTC, GuideToPharmacology, PharmGKB, TEND, TTD, TdgClinicalTrial
- CYP1B1 (cytochrome P450 family 1 subfamily B member 1): NCI
- PIK3CA (phosphatidylinositol-4,5-bisphosphate 3-kinase catalytic subunit alpha): JAX-CKB
- CYP3A4 (cytochrome P450 family 3 subfamily A member 4): DTC
- PGR (progesterone receptor): ClearityFoundationBiomarkers, FDA
- SFTPA1 (surfactant protein A1): NCI
- CCDC148 (coiled-coil domain containing 148): PharmGKB
- CTNNB1 (catenin beta 1): CGI
